modulation by host of viral process (GO:0044788)
Rattus norvegicus, miEAA, GO Annotations indirect mature

microRNAs (1):
- rno-miR-17-5p
